GO Cellular Component Annotations 2025
Organism: Homo sapiens
Source: Harmonizome
curated annotations of genes with cellular components

ASXL1, ASXL2, ASXL3, MAGI1 (PR-DUB complex; A multimeric protein complex that removes monoubiquitin from histone H2A. In Drosophila and mammals, the core of the complex is composed of Calypso/BAP1 and Asx/ASXL1, respectively. (Gene Ontology, GO_0035517))
WDR18 (rixosome complex)
RSF1, SMARCA5 (RSF complex; An ISWI complex that contains an ATPase subunit of the ISWI family (SNF2H in mammals) and an RSF1 homolog. It mediates nucleosome deposition and generates regularly spaced nucleosome arrays. In mammals, RSF is involved in regulation of transcription from RNA polymerase II promoters). (Gene Ontology, GO_0031213))
GINS1, GINS2, GINS3, GINS4 (GINS complex; A heterotetrameric protein complex that associates with replication origins, where it is required for the initiation of DNA replication, and with replication forks. (Gene Ontology, GO_0000811))
EMILIN1, EMILIN2 (EMILIN complex)
BAZ2A, SMARCA5 (NoRC complex; An ISWI complex that contains an ATPase subunit of the ISWI family (specifically SNF2H in mammals, which contain two ISWI homologs) and a Tip5 homolog. In mammals, NoRC is involved in regulation of transcription from RNAP I and RNA polymerase III promoters. (Gene Ontology, GO_0090536))
RRP8, SIRT1, SUV39H1 (eNoSc complex)
NELFA, NELFB, NELFCD, NELFE (NELF complex; A complex of five proteins, designated NELF-A, -B, -C, -D, and -E in human, that can physically associate with RNP polymerase II to induce transcriptional pausing. (Gene Ontology, GO_0032021))
BCOR (BCOR complex)
ELOB, USP33 (VCB complex; A protein complex that possesses ubiquitin ligase activity; the complex is usually pentameric; for example, in mammals the subunits are pVHL, elongin B, elongin C, cullin-2 (Cul2), and Rbx1. (Gene Ontology, GO_0030891))
CETN2, RAD23B, XPC (XPC complex; A nucleotide-excision repair complex that is involved in damage sensing during global genome nucleotide excision repair (GG-NER). It is part of the pre-incision (or initial recognition) complex bound to sites of DNA damage. In human, it is composed of XPC, RAD23B and CETN2. (Gene Ontology, GO_0071942))
BAZ1A, SMARCA5 (ACF complex; An ISWI complex that contains an ATPase subunit of the ISWI family (SNF2H in mammals, Isw2 in S. cerevisiae), an ACF1 homolog, and generally no other subunits, though Xenopus is an exception with a third non-conserved subunit. ACF plays roles in regulation of RNA polymerase II transcription and in DNA replication and repair. (Gene Ontology, GO_0016590))
MMRN1, MMRN2 (multimerin complex)
KAT8, MSL1, MSL2, MSL3, MSL3B (MSL complex; A histone acetyltransferase complex that catalyzes the acetylation of a histone H4 lysine residue at position 16. In human, it contains the catalytic subunit MOF, and MSL1, MSL2 and MSL3. (Gene Ontology, GO_0072487))
ERCC1, ERCC4, SLX4 (ERCC4-ERCC1 complex; A heterodimeric nucleotide-excision repair complex that has endonuclease activity specific for bubble structures characteristic of certain DNA lesions. The subunits are known as XPF/ERCC4 and ERCC1 in mammals, and Rad1p and Rad10p in S. cerevisiae. (Gene Ontology, GO_0070522))
RAB3A, SLC18A3, SYT1 (clathrin-sculpted acetylcholine transport vesicle membrane; The lipid bilayer surrounding a clathrin-sculpted acetylcholine transport vesicle. (Gene Ontology, GO_0060201))
PRPF31, SNU13 (U4atac snRNP; A ribonucleoprotein complex that contains small nuclear RNA U4atac. (Gene Ontology, GO_0005690))
CDC14A, MKKS (kinociliary basal body)
IL12RB1, IL23R, JAK2, TYK2 (interleukin-23 receptor complex; A protein complex that binds interleukin-23. The complex comprises two subunits, including the same beta subunit found in the interleukin-12 receptor. (Gene Ontology, GO_0072536))
CLASP2, NUMA1, PDE4DIP (cortical microtubule; Arrays of microtubules underlying and connected to the plasma membrane in the cortical cytosol. (Gene Ontology, GO_0055028))
ASTL, CALR, HEXB, MYH9, NLRP5, PADI6 (cortical granule; A secretory vesicle that is stored under the cell membrane of an egg. These vesicles fuse with the egg plasma membrane as part of egg activation and are part of the block to polyspermy. (Gene Ontology, GO_0060473))
FMR1, MBD5, MBD6, SALL1, SOX30, TINF2 (chromocenter; A region in which centric, heterochromatic portions of one or more chromosomes form a compact structure. (Gene Ontology, GO_0010369))
GRIPAP1 (extrinsic component of postsynaptic endosome membrane)
SACS, SPTBN4 (cell body fiber; A neuron projection that is found in unipolar neurons and corresponds to the region between the cell body and the point at which the single projection branches. (Gene Ontology, GO_0070852))
APPL2, MTMR4, RAB31 (early phagosome membrane; The lipid bilayer surrounding an early phagosome. (Gene Ontology, GO_0036186))
CALCRL, RAMP1 (CGRP receptor complex)
ANXA7, CHGA, CTSL, CYB561, SLC17A9, SRI (chromaffin granule; Specialized secretory vesicle found in the cells of adrenal glands and various other organs, which is concerned with the synthesis, storage, metabolism, and secretion of epinephrine and norepinephrine. (Gene Ontology, GO_0042583))
CTNNA3, NOL6 (fascia adherens; A cell-cell adherens junction that contains the transmembrane protein N-cadherin, which interacts with identical molecules from neighboring cells to form a tight mechanical intercellular link; forms a large portion of the intercalated disc, the structure at which myofibrils terminate in cardiomyocytes. (Gene Ontology, GO_0005916))
CCSAP, KIF18A, KIF18B, NUMA1 (mitotic spindle astral microtubule)
IL6ST, OSMR (oncostatin-M receptor complex; A heterodimeric receptor for the cytokine oncostatin-M (OSM). In humans the receptor complex is made up of the gene products gp130 and OSMR-beta. (Gene Ontology, GO_0005900))
